Organism: Mus musculus
Source: Mouse Genome Informatics, Mammalian Phenotype annotations of single-gene genotypes

Genes whose perturbation gives this phenotype (3):
- Slc26a4 (solute carrier family 26, member 4): Slc26a4<em1Jgao>/Slc26a4<em1Jgao> PMID:31155292
- Otog (otogelin): Otog<tm1Prs>/Otog<tm1Prs> PMID:10655058; Otog<twt>/Otog<twt> PMID:11178734
- Kcnq1 (potassium voltage-gated channel, subfamily Q, member 1): Kcnq1<tm1Apf>/Kcnq1<tm1Apf> PMID:11120752

Phenotype: detached otolithic membrane
part or all of the otolithic (otoconial) membrane is abnormally separated from the sensory epithelium (macula) of the utricle and/or saccule
Identifier: MP:0003145
Synonyms: detached octoconial membrane; detached otolithic part of statoconial membrane
Parent terms: is a abnormal otolithic membrane morphology
